Organism: Rattus norvegicus
Source: Gene Ontology annotations
Aspect: cellular component
Evidence codes: IBA biological aspect of ancestor; IEA electronic annotation; ISO sequence orthology

Genes annotated directly (3):
- Imp4 (IMP U3 small nucleolar ribonucleoprotein 4): part of, IBA; IEA; ISO
- Imp3 (IMP U3 small nucleolar ribonucleoprotein 3): part of, ISO
- Mphosph10 (M-phase phosphoprotein 10): part of, IEA; IBA; ISO

GO term: Mpp10 complex
A protein complex that forms a subcomplex of the 90S preribosome. In S. cerevisiae, it is composed of Mpp10p, Imp3p and Imp4p.
Identifier: GO:0034457
Parent terms: is a nuclear protein-containing complex; part of nucleolus; part of 90S preribosome
